Catharanthus roseus: curated Gene Ontology annotations
Source: UniProt-GOA
Evidence codes: EXP inferred from experiment; IDA direct assay; IEP expression pattern; IMP mutant phenotype; IPI physical interaction; ISM sequence model; ISS sequence or structural similarity

(-)-secologanin biosynthetic process (biological process, GO:1900994)
- UGT85A23 (7-deoxyloganetin glucosyltransferase): involved in, IDA PMID:24104568
- UGT709C2 (7-deoxyloganetic acid glucosyltransferase): involved in, IDA PMID:24104568
- UGT76A2 (UDP-glucose iridoid glucosyltransferase): involved in, IDA PMID:24104568

2-oxoglutarate metabolic process (biological process, GO:0006103)
- P85310 (Aspartate aminotransferase, mitochondrial): involved in, ISS

alkaloid biosynthetic process (biological process, GO:0009821)
- GO (Geissoschizine oxidase): involved in, IDA PMID:28827772
- TS (Tabersonine synthase): involved in, IDA PMID:32066966; involved in, IDA PMID:38319969
- CS (Catharanthine synthase): involved in, IDA PMID:32066966
- DPAS (Dehydroprecondylocarpine acetate synthase): involved in, IMP PMID:29724909
- 16OMT (Tabersonine 16-O-methyltransferase): involved in, IDA PMID:18053006

alkaloid metabolic process (biological process, GO:0009820)
- SLS2 (Secologanin synthase 2): involved in, IDA PMID:24104568
- CYPADH (CYP enzymes assisting alcohol dehydrogenase): involved in, IDA PMID:25675512

aspartate metabolic process (biological process, GO:0006531)
- P85310: involved in, ISS

glutamate metabolic process (biological process, GO:0006536)
- P85310: involved in, ISS

indole alkaloid biosynthetic process (biological process, GO:0035835)
- TEX1 (Tabersonine 6,7-epoxidase isoform 1): involved in, IDA PMID:31009114
- V19H ((+)-vincadifformine 19-hydroxylase): involved in, IDA PMID:31009114
- TAT (Tabersonine-19-hydroxy-O-acetyltransferase): involved in, IDA PMID:31009114
- MAT (Minovincinine 19-hydroxy-O-acetyltransferase): involved in, IDA PMID:31009114
- T19H (Tabersonine/lochnericine 19-hydroxylase): involved in, IDA PMID:31009114; involved in, IDA PMID:21454651
- TEX2 (Tabersonine 6,7-epoxidase isoform 2): involved in, IDA PMID:31009114

indole alkaloid metabolic process (biological process, GO:0035834)
- 8HGO (8-hydroxygeraniol oxidoreductase): involved in, IDA PMID:24710322
- GO: involved in, IDA PMID:28827772
- LAMT (Loganic acid O-methyltransferase): involved in, IDA PMID:18326827; involved in, IDA PMID:29399933
- TS: involved in, IDA PMID:32066966; involved in, IDA PMID:38319969
- CS: involved in, IDA PMID:32066966
- GS (Geissoschizine synthase): involved in, IDA PMID:30256480; involved in, IDA PMID:29147812
- 7DLH (7-deoxyloganic acid hydroxylase): involved in, IDA PMID:24710322
- IO (Iridoid oxidase): involved in, IDA PMID:24710322

methylation (biological process, GO:0032259)
- 16OMT: involved in, IDA PMID:18053006

monoterpenoid biosynthetic process (biological process, GO:0016099)
- CYP76B6 (Geraniol 8-hydroxylase): involved in, IDA PMID:11718718
- K7WDL7 ((S)-8-oxocitronellyl enol synthase): involved in, IDA PMID:23172143

regulation of protein refolding (biological process, GO:0061083)
- PCKR1 (Peptidyl-prolyl cis-trans isomerase): involved in, ISS

response to jasmonic acid (biological process, GO:0009753)
- 8HGO: involved in, IEP PMID:24710322
- SLS2: involved in, IEP PMID:24710322
- TAT: involved in, IEP PMID:29438577
- MAT: involved in, IEP PMID:29438577
- GS: involved in, IEP PMID:30340174
- 7DLH: involved in, IDA PMID:24710322
- IO: involved in, IEP PMID:24710322

response to silver ion (biological process, GO:0010272)
- GS: involved in, IEP PMID:30340174

terpenoid indole alkaloid biosynthetic process (biological process, GO:0009709)
- CYP71AY1 (Alstonine synthase): involved in, IDA PMID:29942076

chloroplast inner membrane (cellular component, GO:0009706)
- TMT3 (Gamma-tocopherol methyltransferase, chloroplastic): located in, IDA PMID:35166361

cytoplasm (cellular component, GO:0005737)
- DAT (Deacetylvindoline O-acetyltransferase): located in, EXP PMID:21047699
- PCKR1: located in, IDA PMID:24939849
- D4H (Deacetoxyvindoline 4-hydroxylase): located in, EXP PMID:21047699
- TAT: located in, IDA PMID:29438577
- MAT: located in, IDA PMID:29438577
- 16OMT: located in, IDA PMID:21047699

cytosol (cellular component, GO:0005829)
- 8HGO: located in, IDA PMID:24710322
- K7WDL7: located in, IDA PMID:23172143
- TS: located in, IDA PMID:29724909
- CS: located in, IDA PMID:29724909
- DPAS: located in, IDA PMID:29724909

endoplasmic reticulum (cellular component, GO:0005783)
- ASO (O-acetylstemmadenine oxidase): located in, EXP PMID:29724909
- 7DLH: located in, IDA PMID:24710322
- IO: located in, IDA PMID:24710322

endoplasmic reticulum membrane (cellular component, GO:0005789)
- TEX1: located in, IDA PMID:29934299
- SLS2: located in, EXP PMID:26285573
- V19H: located in, ISS
- CYP71D12 (Tabersonine 16-hydroxylase 1): located in, EXP PMID:12228585; located in, EXP PMID:21047699
- SLS1 (Secologanin synthase 1): located in, EXP PMID:21205206
- CYP71D351 (Tabersonine 16-hydroxylase 2): located in, EXP PMID:24108213
- T19H: located in, IDA PMID:29438577
- TEX2: located in, IDA PMID:29934299
- CYP71D1V2 (Tabersonine 3-oxygenase): located in, EXP PMID:25850027
- CYP71AY1: located in, ISS
- 7DLH: located in, EXP PMID:24710322
- IO: located in, EXP PMID:24710322

extracellular region (cellular component, GO:0005576)
- P85439 (Peroxidase 1): located in, ISS

mitochondrial matrix (cellular component, GO:0005759)
- P85310: located in, ISS
- B4XU19 (isopentenyl-diphosphate Delta-isomerase): located in, ISM PMID:22638903

mitochondrion (cellular component, GO:0005739)
- P85310: located in, ISS
- B4XU19: located in, IDA PMID:22638903

nucleus (cellular component, GO:0005634)
- 8HGO: located in, IDA PMID:24710322
- P24314 (DNA sliding clamp PCNA): located in, ISS
- DAT: located in, EXP PMID:21047699
- TS: located in, IDA PMID:29724909
- D4H: located in, EXP PMID:21047699
- CS: located in, IDA PMID:29724909
- TAT: located in, IDA PMID:29438577
- MAT: located in, IDA PMID:29438577
- 7DLGT (7-deoxyloganetic acid glucosyl transferase): located in, EXP PMID:24710322

peroxisomal matrix (cellular component, GO:0005782)
- B4XU19: located in, ISM PMID:22638903

peroxisome (cellular component, GO:0005777)
- B4XU19: located in, IDA PMID:22638903
- NMT (3-hydroxy-16-methoxy-2,3-dihydrotabersonine N-methyltransferase): located in, IDA PMID:35166361

plant-type vacuole membrane (cellular component, GO:0009705)
- TMT2 (Picrinine-N-methytransferase TMT2): located in, IDA PMID:35166361
- TMT4 (Picrinine-N-methytransferase TMT4): located in, IDA PMID:35166361
- PeNMT (Perivine-Nbeta-methyltransferase): located in, IDA PMID:35166361

plastid (cellular component, GO:0009536)
- B4XU19: located in, IDA PMID:22638903

plastid stroma (cellular component, GO:0009532)
- B4XU19: located in, ISM PMID:22638903

stromule (cellular component, GO:0010319)
- F8UR58 (Chloroplast geranylgeranyl diphosphate synthase): part of, IDA PMID:21706164

thylakoid (cellular component, GO:0009579)
- NMT: located in, EXP PMID:16665811

vacuolar membrane (cellular component, GO:0005774)
- TMT2: located in, EXP PMID:35166361
- TMT4: located in, EXP PMID:35166361
- PeNMT: located in, EXP PMID:35166361

vacuole (cellular component, GO:0005773)
- ASO: located in, EXP PMID:29724909

vesicle (cellular component, GO:0031982)
- ASO: located in, EXP PMID:29724909

11-O-demethyl-17-O-deacetylvindoline O-methyltransferase activity (molecular function, GO:0030766)
- 16OMT: enables, IDA PMID:18053006

16-methoxy-2,3-dihydro-3-hydroxytabersonine N-methyltransferase activity (molecular function, GO:0030768)
- NMT: enables, EXP PMID:20956330; enables, EXP PMID:21802100

17-O-deacetylvindoline O-acetyltransferase activity (molecular function, GO:0047162)
- DAT: enables, EXP PMID:11154328; enables, EXP PMID:2350183

2-C-methyl-D-erythritol 2,4-cyclodiphosphate synthase activity (molecular function, GO:0008685)
- ISPF (2-C-methyl-D-erythritol 2,4-cyclodiphosphate synthase, chloroplastic): enables, ISS

5-hydroxy-L-tryptophan decarboxylase activity (molecular function, GO:0036467)
- TDC (Aromatic-L-amino-acid decarboxylase): enables, EXP PMID:23204519

7-deoxyloganate 7-hydroxylase activity (molecular function, GO:0140989)
- 7DLH: enables, EXP PMID:24103035; enables, EXP PMID:24710322

7-deoxyloganetic acid glucosyltransferase activity (molecular function, GO:0102970)
- 7DLGT: enables, EXP PMID:24104568; enables, EXP PMID:24710322

7-deoxyloganin 7-hydroxylase activity (molecular function, GO:0050595)
- 7DLH: enables, IDA PMID:24710322

8-hydroxygeraniol dehydrogenase activity (molecular function, GO:0102311)
- 8HGO: enables, IDA PMID:24710322

GTPase activity (molecular function, GO:0003924)
- ARF1 (ADP-ribosylation factor 1): enables, ISS

L-aspartate:2-oxoglutarate transaminase activity (molecular function, GO:0004069)
- P85310: enables, ISS

L-tryptophan decarboxylase activity (molecular function, GO:0036469)
- TDC: enables, EXP PMID:23204519

N-methyltransferase activity (molecular function, GO:0008170)
- NMT: enables, IDA PMID:20956330

NAD+ binding (molecular function, GO:0070403)
- CYP71D1V2: enables, ISS

O-acetyltransferase activity (molecular function, GO:0016413)
- MAT: enables, IDA PMID:31009114

S-methyltransferase activity (molecular function, GO:0008172)
- Q1WMA5 (Caffeic acid 3-O-methyltransferase): enables, IDA PMID:16623883

UDP-glucosyltransferase activity (molecular function, GO:0035251)
- UGT85A23: enables, IDA PMID:24104568
- UGT709C2: enables, IDA PMID:24104568
- UGT76A2: enables, IDA PMID:24104568

acetyl-CoA carboxylase activity (molecular function, GO:0003989)
- P85438 (Acetyl-CoA carboxylase): enables, ISS

acetyltransferase activity (molecular function, GO:0016407)
- TAT: enables, IDA PMID:31009114

desacetoxyvindoline 4-hydroxylase activity (molecular function, GO:0050590)
- D4H: enables, EXP PMID:9290645; enables, EXP PMID:8449913

geissoschizine dehydrogenase activity (molecular function, GO:0047920)
- GS: enables, IMP PMID:30256480; enables, IMP PMID:29147812

identical protein binding (molecular function, GO:0042802)
- K7WDL7: enables, IPI with UniProtKB:K7WDL7 PMID:26551396

isomerase activity (molecular function, GO:0016853)
- TS: enables, IDA PMID:32066966; enables, IDA PMID:38319969
- CS: enables, IDA PMID:32066966

loganate O-methyltransferase activity (molecular function, GO:0030749)
- LAMT: enables, IDA PMID:18326827; enables, IDA PMID:29399933; enables, EXP PMID:24104568

methionine adenosyltransferase activity (molecular function, GO:0004478)
- SAMS2 (S-adenosylmethionine synthase 2): enables, EXP PMID:9037140
- SAMS1 (S-adenosylmethionine synthase 1): enables, EXP PMID:9037140
- SAMS3 (S-adenosylmethionine synthase 3): enables, EXP PMID:9037140

monooxygenase activity (molecular function, GO:0004497)
- TEX1: enables, IDA PMID:31009114; enables, IDA PMID:29934299
- GO: enables, IDA PMID:28827772
- V19H: enables, IDA PMID:31009114
- T19H: enables, IDA PMID:31009114; enables, IDA PMID:21454651
- TEX2: enables, IDA PMID:31009114; enables, IDA PMID:29934299

myricetin 3'-O-methyltransferase activity (molecular function, GO:0033799)
- Q8GSN1 (Myricetin O-methyltransferase): enables, IDA PMID:12482447

oxidoreductase activity, acting on paired donors, with incorporation or reduction of molecular oxygen, NAD(P)H as one donor, and incorporation of one atom of oxygen (molecular function, GO:0016709)
- CYP76B6: enables, IDA PMID:11718718

oxidoreductase activity, acting on paired donors, with incorporation or reduction of molecular oxygen, reduced flavin or flavoprotein as one donor, and incorporation of one atom of oxygen (molecular function, GO:0016712)
- CYP71AY1: enables, IDA PMID:29942076

oxidoreductase activity, acting on the CH-CH group of donors, NAD or NADP as acceptor (molecular function, GO:0016628)
- K7WDL7: enables, IDA PMID:23172143

peptidyl-prolyl cis-trans isomerase activity (molecular function, GO:0003755)
- PCKR1: enables, IDA PMID:24939849

protein binding (molecular function, GO:0005515)
- TS: enables, IPI with UniProtKB:A0A1B1FHP3 PMID:29724909
- CS: enables, IPI with UniProtKB:A0A1B1FHP3 PMID:29724909
- DPAS: enables, IPI with UniProtKB:A0A2P1GIW3 PMID:29724909; enables, IPI with UniProtKB:A0A2P1GIW2 PMID:29724909

protein homodimerization activity (molecular function, GO:0042803)
- K7WDL7: enables, IDA PMID:23172143
- DPAS: enables, IDA PMID:29724909
- 16OMT: enables, IDA PMID:21047699

secologanin synthase activity (molecular function, GO:0050616)
- SLS2: enables, IDA PMID:24104568; enables, EXP PMID:26285573
- SLS1: enables, EXP PMID:11135113; enables, EXP PMID:26285573

tabersonine 16-hydroxylase activity (molecular function, GO:0050594)
- CYP71D12: enables, EXP PMID:12228585; enables, EXP PMID:24108213
- CYP71D351: enables, EXP PMID:24108213

trans-cinnamate 4-monooxygenase activity (molecular function, GO:0016710)
- CYP73A4 (Trans-cinnamate 4-monooxygenase): enables, ISS
